Disease: hemochromatosis type 1
Species: Xenopus tropicalis
Database: Alliance of Genome Resources disease annotations
Description: A hemochromatosis that has material basis in homozygous or compound heterozygous mutation in the HFE gene on chromosome 6p22.
Identifier: DOID:0111029
Synonyms: hereditary hemochromatosis type 1; HFE1; HFE-RELATED CONDITION; symptomatic form of classic hemochromatosis; symptomatic form of hemochromatosis type 1; symptomatic form of HFE-related hereditary hemochromatosis
Parent terms: is a hemochromatosis
Evidence codes: IEA electronic annotation

Associated genes (27):
- mhc1-uba4 (major histocompatibility complex, class 1, UB alpha chain, subfamily 4): implicated via orthology, IEA based on HFE (Hsa), Hfe (Mmu)
- mhc1-uba7.3 (major histocompatibility complex, class 1, UB alpha chain, subfamily 7, member 3): implicated via orthology, IEA based on HFE (Hsa), Hfe (Mmu)
- mhc1-uaa (major histocompatibility complex, class I, UA alpha chain): implicated via orthology, IEA based on HFE (Hsa), Hfe (Mmu)
- mhc1-uba12 (major histocompatibility complex, class 1, UB alpha chain, subfamily 12): implicated via orthology, IEA based on HFE (Hsa), Hfe (Mmu)
- mhc1-uba13.2 (major histocompatibility complex, class 1, UB alpha chain, subfamily 13, member 2): implicated via orthology, IEA based on HFE (Hsa)
- mhc1-uba1.2 (major histocompatibility complex, class 1, UB alpha chain, subfamily 1, member 2): implicated via orthology, IEA based on HFE (Hsa), Hfe (Mmu)
- mhc1-uba7.6 (major histocompatibility complex, class 1, UB alpha chain, subfamily 7, member 6): implicated via orthology, IEA based on HFE (Hsa), Hfe (Mmu)
- mhc1-uba5 (major histocompatibility complex, class 1, UB alpha chain, subfamily 5): implicated via orthology, IEA based on HFE (Hsa), Hfe (Mmu)
- mhc1-uba7.2 (major histocompatibility complex, class 1, UB alpha chain, subfamily 7, member 2): implicated via orthology, IEA based on HFE (Hsa), Hfe (Mmu)
- mhc1-uca (major histocompatibility complex, class 1, UC alpha chain): implicated via orthology, IEA based on HFE (Hsa), Hfe (Mmu)
- mhc1-uda (major histocompatibility complex, class 1, UD alpha chain): implicated via orthology, IEA based on HFE (Hsa), Hfe (Mmu)
- mhc1-uba15 (major histocompatibility complex, class 1, UB alpha chain, subfamily 15): implicated via orthology, IEA based on HFE (Hsa), Hfe (Mmu)
- mhc1-uba7.4 (major histocompatibility complex, class 1, UB alpha chain, subfamily 7, member 4): implicated via orthology, IEA based on HFE (Hsa), Hfe (Mmu)
- mhc1-uba16.2 (major histocompatibility complex, class 1, UB alpha chain, subfamily 16 member 2): implicated via orthology, IEA based on HFE (Hsa), Hfe (Mmu)
- mhc1-uba13 (major histocompatibility complex, class 1, UB alpha chain, subfamily 13, member 1): implicated via orthology, IEA based on HFE (Hsa), Hfe (Mmu)
- azgp1 (provisional) (alpha-2-glycoprotein 1, zinc-binding (provisional)): implicated via orthology, IEA based on HFE (Hsa), Hfe (Mmu)
- mhc1-uba6 (major histocompatibility complex, class 1, UB alpha chain, subfamily 6, member 1): implicated via orthology, IEA based on HFE (Hsa), Hfe (Mmu)
- mhc1-uba13.3 (major histocompatibility complex, class 1, UB alpha chain, subfamily 13, member 3): implicated via orthology, IEA based on HFE (Hsa), Hfe (Mmu)
- mhc1-uba14 (major histocompatibility complex, class 1, UB alpha chain, subfamily 14): implicated via orthology, IEA based on HFE (Hsa), Hfe (Mmu)
- bmp2 (bone morphogenetic protein 2): implicated via orthology, IEA based on BMP2 (Hsa)
- mhc1-uba7.5 (major histocompatibility complex, class 1, UB alpha chain, subfamily 7, member 5): implicated via orthology, IEA based on HFE (Hsa), Hfe (Mmu)
- mhc1-uba16 (major histocompatibility complex, class 1, UB alpha chain, subfamily 16, member 1): implicated via orthology, IEA based on HFE (Hsa), Hfe (Mmu)
- mr1l (major histocompatibility complex, class I-related like): implicated via orthology, IEA based on HFE (Hsa), Hfe (Mmu)
- mhc1-uba13.4 (major histocompatibility complex, class 1, UB alpha chain, subfamily 13, member 4): implicated via orthology, IEA based on HFE (Hsa), Hfe (Mmu)
- LOC100490728 (major histocompatibility complex class I-related gene protein-like): implicated via orthology, IEA based on HFE (Hsa), Hfe (Mmu)
- mhc1-uba2.2 (major histocompatibility complex, class 1, UB alpha chain, subfamily 2, member 2): implicated via orthology, IEA based on HFE (Hsa), Hfe (Mmu)
- mhc1-uba16.3 (major histocompatibility complex, class 1, UB alpha chain, subfamily 16, member 3): implicated via orthology, IEA based on HFE (Hsa), Hfe (Mmu)
